Organism: Homo sapiens
Source: Enrichr library Rare Diseases AutoRIF ARCHS4 Predictions
Set type: genes associated with a disease
Resource: https://amp.pharm.mssm.edu/geneshot/

Genes (200):
ABCC1, ACADVL, ACAP3, ACIN1, ACTN4, ADD1, AGPAT3, AKT1, ANAPC2, ANKRD52, ANXA11, ANXA6, AP3D1, ARFGAP1, ARHGEF11, ARHGEF18, ARHGEF2, ATN1, ATP13A1, ATRN, ATXN2L, ATXN7L3, BAG6, BLTP2, CABIN1,
CAMTA2, CAPNS1, CCAR2, CD81, CDC42BPB, CENPB, CHMP4B, CHPF2, CIC, CLASRP, CLCN7, CLPTM1, CLUH, CMTR1, CTDSP1, CTDSP2, DGKZ, DHX38, DNM2, EIF4G1, EML3, EPAS1, ERF, FAM120A, FAM168B,
FBRS, FLII, FURIN, GAK, GANAB, GBF1, GCN1, GLUD1, GNAI2, GNB1, H6PD, HDAC7, HDLBP, HNRNPUL1, HTT, IGF2R, ILRUN, INF2, INPPL1, INTS1, ISY1-RAB43, KDM2A, KDM5C, KHNYN, KIF1C,
KLF13, LAMP1, LASP1, LENG8, LRP1, LRP10, MAFK, MAN1B1, MAN2C1, MAPK8IP3, MAPKAPK2, MEF2D, MGAT1, MGAT4B, MINK1, MLLT6, MOGS, MPRIP, MYH9, MYO18A, MYO1C, MYO9B, NCOR2, NDST1, NEURL4,
NFE2L1, NOMO1, NOMO2, NOP9, NUCB1, NUMA1, OGDH, OGFR, P4HB, PACS1, PACSIN2, PBX2, PCNX3, PHRF1, PIEZO1, PIP5K1C, PKD1P1, PLEKHM2, PLXNB2, PLXND1, PNPLA6, POM121, PPP1R12C, PPP1R9B, PPP6R1,
PPP6R2, PRKCSH, PRPF8, PRRC2A, PTPN23, RAB35, RAPGEF1, REXO1, RP11-958N24.1, RPS6KA4, RPTOR, RRBP1, RUSF1, SBF1, SBNO2, SCAF1, SDF4, SEC16A, SEC61A1, SEPTIN9, SF1, SH3BP5L, SH3PXD2A, SIN3B, SKI,
SKIC2, SLC12A4, SLC38A10, SLC39A7, SMG5, SNRNP70, SPTAN1, SPTBN1, SRCAP, SRRM2, STAT6, SUN2, SUPT5H, SUPT6H, SURF4, SYMPK, SYVN1, SZRD1, TAOK2, TBC1D2B, TBC1D9B, TEP1, TFE3, TGFBR2, TGOLN2,
TLE5, TLN1, TMBIM1, TMEM127, TMEM259, TNS2, TPCN1, TRAPPC10, TRIP12, TRRAP, TYK2, U2AF2, UBR4, UBTF, UPF1, USF2, USP19, WDR1, WDR81, WDTC1, XAB2, ZC3H7B, ZDHHC5, ZMIZ2, ZSWIM8

Set: Chylous ascites
